Phenotype: ceratohyal cartilage (part 2 of 2)
Species: Danio rerio
Database: ZFIN single-gene phenotypes, by affected structure or process
Description: Pharyngeal arch cartilage that is bilaterally paired and the largest cartilaginous component of the ventral hyoid arch.
Identifier: ZFA:0001400
Parent terms: is a pharyngeal arch cartilage; part of ventral hyoid arch
Aspect: zebrafish anatomy

Genes whose perturbation gives this phenotype, continued:
- ltv1: (absence of anatomical entity) ltv1<swu54/swu54> (TU) ZDB-PUB-211026-10
- lyo: (decreased length) lyo<tft69/tft69> (AB) ZDB-PUB-110119-23; (inverted) lyo<tft69/tft69> (AB) ZDB-PUB-110119-23; (duplicated) lyo<tft69/tft69> (AB) ZDB-PUB-110119-23
- mafbb: (increased angle to ceratohyal cartilage) mafbb<zf3556/zf3556> (AB) ZDB-PUB-210407-42; (bent) mafbb<zf3556/zf3556> (AB) ZDB-PUB-210407-42
- map4k4: (increased angle to ceratohyal cartilage) zf195Tg + MO2-map4k4 ZDB-PUB-230502-40; (decreased distance Meckel's cartilage) zf195Tg + MO2-map4k4 ZDB-PUB-230502-40
- mapk3 (mitogen-activated protein kinase 3): (increased angle to ceratohyal cartilage) zf195Tg + CRISPR1-mapk3 (AB) ZDB-PUB-190926-10
- mapre2: (increased width) zf195Tg + MO1-mapre2 ZDB-PUB-151208-8
- marcksa (myristoylated alanine-rich protein kinase C substrate a): (morphology) WT + MO3-marcksa ZDB-PUB-160825-7
- marcksb: (morphology) WT + MO3-marcksb ZDB-PUB-160825-7
- marcksl1a: (morphology) WT + MO1-marcksl1a ZDB-PUB-160825-7
- marcksl1b: (morphology) WT + MO2-marcksl1b ZDB-PUB-160825-7
- mars1: (malformed) mars1<hi4134Tg/hi4134Tg> ZDB-PUB-131121-26
- masp1: (malformed) WT + MO1-masp1 + MO2-masp1 ZDB-PUB-110131-7
- mecom: (increased angle to ceratohyal cartilage) WT + MO2-mecom ZDB-PUB-121120-12
- med13b: (deformed) AB + MO2-med13b ZDB-PUB-140820-1; (mislocalised posteriorly) AB + MO2-med13b ZDB-PUB-140820-1
- med14: (absent) med14<s231/s231> ZDB-PUB-151111-3
- mef2ca: (malformed) mef2ca<b1086/b1086> ZDB-PUB-220923-8; (split) mef2ca<tn213/tn213> ZDB-PUB-970210-30; (decreased size) mef2ca<tn213/tn213> ZDB-PUB-970210-30; 1 more
- meis1b: (fused with ceratobranchial cartilage) WT + MO2-meis1b ZDB-PUB-130416-20
- mkxa: (malformed) WT + MO2-mkxa ZDB-PUB-091221-25; (malformed) WT + MO1-mkxa + MO4-tp53 ZDB-PUB-091221-25
- mmachc: (malformed) WT + MO1-mmachc + MO4-tp53 ZDB-PUB-141005-7
- mmp14a: (malformed) WT + MO4-mmp14a + MO5-tp53 ZDB-PUB-130125-14
- mob4 (MOB family member 4, phocein): (right side increased angle to ceratohyal cartilage left side) mob4<pc43/pc43> (TU) ZDB-PUB-220624-17
- mpzl1l: (malformed) WT + MO2-mpzl1l ZDB-PUB-140529-6
- myf5: (malformed) twu3Tg + MO1-myf5 ZDB-PUB-130905-15; (malformed) AB + MO1-myf5 ZDB-PUB-130905-15; (malformed) AB + MO3-myf5 + MO4-tp53 ZDB-PUB-130905-15
- mynn: (absent) mynn<ioz054Gt/ioz054Gt>; y1Tg ZDB-PUB-220622-19; (absence of anatomical entity) mynn<ioz054Gt/ioz054Gt> ZDB-PUB-220622-19
- myt1a: (increased angle to palatoquadrate cartilage) WT + MO1-myt1a ZDB-PUB-160701-5; (flattened) WT + MO1-myt1a + MO4-tp53 ZDB-PUB-160701-5; (decreased distance Meckel's cartilage) WT + MO1-myt1a + MO4-tp53 ZDB-PUB-160701-5; 23 more
- nbas: (increased angle to ceratohyal cartilage) AB/TL + MO2-nbas ZDB-PUB-180622-45; (increased angle to ceratohyal cartilage) AB/TL + MO1-nbas ZDB-PUB-180622-45
- nkx2-3: (morphology) y1Tg + MO2-nkx2.3 (TU) ZDB-PUB-231201-6
- nolc1: (obtuse angle to ceratohyal cartilage) WT + MO1-nolc1 + MO2-nolc1 ZDB-PUB-120202-16; (increased angle to ceratohyal cartilage) WT + MO3-nolc1 ZDB-PUB-190309-6; (malformed) WT + MO1-nolc1 + MO2-nolc1 ZDB-PUB-120202-16
- nomo (nodal modulator): (morphology) nomo<zf3106/zf3106> ZDB-PUB-181213-5; (hypoplastic) nomo<zf3106/zf3106> ZDB-PUB-181213-5
- nr1h3: (curved) WT + MO1-nr1h3 ZDB-PUB-131205-6; (curved) WT + MO1-nr1h3 + MO4-tp53 ZDB-PUB-131205-6
- nr3c1: (fused with hypobranchial cartilage) WT + MO2-nr3c1 ZDB-PUB-110317-12; (chondrocyte decreased amount) nr3c1<zf3372/zf3372> (AB) ZDB-PUB-200212-17; (morphology) nr3c1<zf3372/zf3372> (AB) ZDB-PUB-200212-17; 4 more
- nsd2: (deformed) WT + MO1-nsd2 ZDB-PUB-101018-30
- nucleolin: (increased distribution) ncl<hi2078Tg/hi2078Tg> (AB/TU) ZDB-PUB-220629-7; (inverted) ncl<hi2078Tg/hi2078Tg> (AB/TU) ZDB-PUB-220629-7
- ocrl: (malformed) AB/TL + MO3-ocrl ZDB-PUB-120111-34
- p2rx3a: (malformed) WT + MO1-p2rx3a ZDB-PUB-090622-4
- pak1: (kinked) WT + MO1-pak1 ZDB-PUB-140513-498; (morphology) WT + MO2-pak1 ZDB-PUB-140516-11
- panx3: (bent) WT + MO1-panx3 + MO4-tp53 ZDB-PUB-150718-4
- pappa2: (absent) WT + MO1-pappa2 + MO4-tp53 ZDB-PUB-140923-23; (absent) WT + MO2-pappa2 + MO4-tp53 ZDB-PUB-140923-23; (decreased size) WT + MO1-pappa2 + MO4-tp53 ZDB-PUB-140923-23; 3 more
- pappaa: (chondrocyte decreased amount) pappaa<sa17987/sa17987> (AB) ZDB-PUB-240901-42
- pbx4: (decreased size) pbx4<b557/b557> ZDB-PUB-011109-11
- pes1: (oriented) pes<hi2Tg/hi2Tg> ZDB-PUB-970207-3
- pgap1 (post-GPI attachment to proteins inositol deacylase 1): (orientation axis) WT + MO1-pgap1 ZDB-PUB-120514-16
- pheta2: (decreased length) pheta2<vt3/vt3> ZDB-PUB-200403-16; (increased amount) pheta2<vt3/vt3> ZDB-PUB-200403-16
- phf21aa (PHD finger protein 21Aa): (rotated) phf21aa<aik4/aik4> ZDB-PUB-190605-16
- pitx2: (position) WT + MO4-pitx2 ZDB-PUB-120207-8; (size) pitx2<mw709/mw709> ZDB-PUB-180306-7; (position) pitx2<mw709/mw709> ZDB-PUB-180306-7; 1 more
- pkdccb: (inverted) WT + MO2-pkdccb ZDB-PUB-130416-20; (inverted) WT + MO1-pkdccb ZDB-PUB-130416-20
- pknox1.2: (decreased size) WT + MO1-pknox1.2 ZDB-PUB-100504-7; (malformed) WT + MO1-pknox1.2 ZDB-PUB-100504-7
- plcb3: (decreased size) plcb3<th210/th210> (AB) ZDB-PUB-070210-22; (decreased size) plcb3<th210/th210> ZDB-PUB-970210-30; (mislocalised posteriorly) plcb3<th210/th210> ZDB-PUB-970210-30; 3 more
- pls3: (malformed) zf195Tg + MO2-pls3 ZDB-PUB-131107-1; (spatial pattern) zf195Tg + MO2-pls3 ZDB-PUB-240915-13; (decreased length) zf195Tg + MO2-pls3 ZDB-PUB-240915-13; 1 more
- pmm2: (morphology) WT + MO2-pmm2 ZDB-PUB-120909-7; (chondrocyte disorganized) pmm2<sa10150/sa10150> ZDB-PUB-211117-6; (deformed) pmm2<sa10150/sa10150> ZDB-PUB-211117-6
- pold1: (mislocalised posteriorly) pold1<ty76/ty76> ZDB-PUB-970210-29; (mislocalised dorsally) pold1<ty76/ty76> ZDB-PUB-970210-29; (mislocalised posteriorly) pold1<tf21c/tf21c> ZDB-PUB-970210-29; 7 more
- polr1a: (absent) polr1a<hi3639Tg/hi3639Tg> ZDB-PUB-150429-13
- polr1c: (polarity) polr1c<hi1124Tg/hi1124Tg> ZDB-PUB-160725-1; (malformed) polr1c<hi1124Tg/hi1124Tg> ZDB-PUB-180523-8; (decreased length) polr1c<hi1124Tg/hi1124Tg> ZDB-PUB-180523-8
- polr1d: (decreased length) polr1d<hi2393Tg/hi2393Tg> ZDB-PUB-180523-8; (malformed) polr1d<hi2393Tg/hi2393Tg> ZDB-PUB-180523-8; (polarity) polr1d<hi2393Tg/hi2393Tg> ZDB-PUB-160725-1
- ponzr1: (deformed) WT + MO1-ponzr1 ZDB-PUB-070614-15
- pos: (bent) pos<m485/m485> (AB) ZDB-PUB-970210-31
- prdm16: (increased angle to ceratohyal cartilage) WT + MO2-prdm16 ZDB-PUB-121120-12
- prdm1a: (malformed) prdm1a<nl3/nl3> ZDB-PUB-110921-39; (hypoplastic) prdm1a<m805/m805> ZDB-PUB-240309-3; (inverted) WT + MO2-prdm1a ZDB-PUB-121120-12; 1 more
- psmb1: (decreased size) psmb1<hi2939Tg/hi2939Tg> ZDB-PUB-221209-7; (chondrocyte decreased amount) psmb1<hi2939Tg/hi2939Tg> ZDB-PUB-240823-2; (decreased size) psmb1<hi2939Tg/hi2939Tg>; zf393Tg ZDB-PUB-240823-2; 3 more
- psmc6: (decreased size) psmc6<hi3593Tg/hi3593Tg> ZDB-PUB-221209-7
- ptch1: (ossified) ptch1<tj222/tj222> ZDB-PUB-091120-45; (physical object quality) ptch1<tj222/tj222> ZDB-PUB-091120-45
- ptch2: (ossified) ptch2<hu1602/hu1602> ZDB-PUB-091120-45; (physical object quality) ptch2<hu1602/hu1602> ZDB-PUB-091120-45
- pth1a: (morphology) WT + MO2-pth1a ZDB-PUB-150415-2
- ptpn11a: (shape) ptpn11a<hu3459/hu3459> (TL) ZDB-PUB-140513-138
- rbbp4: (malformed) rbbp4<is60/is60> ZDB-PUB-220311-14
- rcc2: (misaligned with ceratohyal cartilage) hu5910Tg + MO1-rcc2 ZDB-PUB-140731-3
- rerea: (decreased size) rerea<tb210/tb210> ZDB-PUB-970210-29; (quality) rerea<ru622/ru622> ZDB-PUB-060503-2; (mislocalised posteriorly) rerea<tb210/tb210> ZDB-PUB-970210-29; 1 more
- rgp1: (decreased length) AB + CRISPR1-rgp1 ZDB-PUB-200115-5; (increased angle to ceratohyal cartilage) rgp1<vmc4/vmc4> (AB) ZDB-PUB-230228-32; (increased angle to ceratohyal cartilage) rgp1<vmc6/vmc6> (AB) ZDB-PUB-230228-32; 1 more
- ric1: (morphology) WT + CRISPR2-ric1 + CRISPR3-ric1 ZDB-PUB-221210-9; (displaced) WT + CRISPR2-ric1 + CRISPR3-ric1 ZDB-PUB-221210-9
- rix: (decreased length) rix<m526/m526> (AB) ZDB-PUB-970210-31; (increased thickness) rix<m526/m526> (AB) ZDB-PUB-970210-31
- rmrp: (perichondral ossification delayed) rmrp<zf3563/zf3563> ZDB-PUB-190627-12; (increased amount) rmrp<zf3563/zf3563> ZDB-PUB-190627-12; (malformed) rmrp<zf3563/zf3563> ZDB-PUB-190627-12; 3 more
- rpl13: (increased angle to ceratohyal cartilage) rpl13<upv3/upv3> ZDB-PUB-201002-24; (decreased distance Meckel's cartilage) rpl13<upv3/upv3> ZDB-PUB-201002-24
- rptor: (decreased length) rptor<au93/au93> (AB) ZDB-PUB-240322-2
- rspo2: (decreased length) WT + CRISPR1-rspo2 + CRISPR2-rspo2 + CRISPR3-rspo2 + CRISPR4-rspo2 ZDB-PUB-210314-3
- runx3: (aplastic) WT + MO1-runx3 ZDB-PUB-121206-47
- sar1b: (malformed) AB + MO1-sar1b ZDB-PUB-150107-8
- sbds (SBDS ribosome maturation factor): (morphology) WT + MO4-sbds ZDB-PUB-120809-10
- scrib: (deformed) scrib<rw468/rw468> ZDB-PUB-151016-16; (bent) scrib<rw468/rw468> ZDB-PUB-151016-16
- scxa: (tendon malformed) scxa<kg170/kg170> (AB) ZDB-PUB-190518-9
- sec24d: (malformed) AB + MO1-sec24d ZDB-PUB-100511-10; (chondrocyte obtuse) sec24d<m494/m494> (AB) ZDB-PUB-100511-10; (malformed) sec24d<m606/m606> (AB) ZDB-PUB-100511-10
- ser: (kinked) ser<tk18/tk18> ZDB-PUB-970210-29; (mislocalised posteriorly) ser<tk18/tk18> ZDB-PUB-970210-29
- sez6l2: (increased angle to ceratohyal cartilage) zf195Tg + CRISPR5-sez6l2 (AB) ZDB-PUB-190926-10
- shoc2: (angle ceratohyal cartilage) shoc2<uky101/uky101> ZDB-PUB-181018-7; (length) shoc2<uky101/uky101> ZDB-PUB-181018-7
- skib (SKI proto-oncogene b): (shortened) WT + MO1-skib ZDB-PUB-121010-38
- slc35b2: (chondrocyte disorganized) slc35b2<to216z/to216z> ZDB-PUB-110110-31
- smad5: (fused with ceratobranchial 1 cartilage) smad5<b1100/b1100> ZDB-PUB-111027-51; (fused with ceratobranchial cartilage) smad5<b1100/b1100> ZDB-PUB-160429-8
- smarca4a: (decreased size) smarca4a<s481/s481> ZDB-PUB-151111-3
- smarcal1: (decreased size) AB + MO1-smarcal1 ZDB-PUB-100105-21
- smc5: (decreased length) smc5<rj51/rj51> ZDB-PUB-230112-1; (increased angle to ceratohyal cartilage) smc5<rj51/rj51> ZDB-PUB-230112-1
- smchd1: (malformed) zf195Tg + CRISPR1-smchd1 (AB) ZDB-PUB-170110-3; (malformed) zf195Tg + MO1-smchd1 (AB) ZDB-PUB-170110-3; (malformed) zf195Tg + MO2-smchd1 (AB) ZDB-PUB-170110-3
- smoc2: (flattened) WT + MO3-smoc2 ZDB-PUB-130416-20; (inverted) WT + MO4-smoc2 ZDB-PUB-130416-20; (flattened) WT + MO4-smoc2 ZDB-PUB-130416-20; 1 more
- sox9a: (decreased size) sox9a<tw37/tw37> ZDB-PUB-021030-1; (decreased size) sox9a<tw37/+>; sox9a<hi1134Tg/+> ZDB-PUB-021030-1; (decreased size) sox9a<tw37/+> + MO2-sox9a + MO3-sox9a ZDB-PUB-021030-1; 6 more
- sox9b: (decreased size) WT + MO2-sox9b + MO3-sox9b ZDB-PUB-050209-1
- sparc: (decreased size) AB + MO3-sparc ZDB-PUB-080429-7; (aplastic) AB + MO3-sparc ZDB-PUB-080429-7; (decreased size) AB + MO2-sparc ZDB-PUB-080429-7
- specc1: (absent) WT + MO1-specc1 ZDB-PUB-110629-38
- spns2: (decreased length) spns2<ko157/ko157> ZDB-PUB-130904-3
- stra6: (deformed) AB/TL + MO2-stra6 ZDB-PUB-080309-28
- sufu (suppressor of fused homolog (Drosophila)): (ossified) sufu<tm146d/tm146d> ZDB-PUB-091120-45; (physical object quality) sufu<tm146d/tm146d> ZDB-PUB-091120-45
- sumf1: (increased distance Meckel's cartilage) sumf1<la015919Tg/la015919Tg> (TL) ZDB-PUB-220622-49
- taok2a: (increased angle to ceratohyal cartilage) zf195Tg + CRISPR-taok2a (AB) ZDB-PUB-190926-10
- taok2b: (increased angle to ceratohyal cartilage) zf195Tg + CRISPR1-taok2b (AB) ZDB-PUB-190926-10
- tapt1b: (disorganized) AB + CRISPR1-tapt1b ZDB-PUB-150916-17
- tasp1: (decreased length) tasp1<s4006/s4006> (EKW) ZDB-PUB-220506-23
- tbx1: (morphology) tbx1<tu285/tu285> ZDB-PUB-970210-30; (morphology) tbx1<tm208/tm208> ZDB-PUB-970210-30
- tfap2a: (decreased size) tfap2a<m610/m610> (AB) ZDB-PUB-970210-31; (decreased size) tfap2a<ts213/ts213> ZDB-PUB-970210-29; (medially rotated) WT + MO2-tfap2a ZDB-PUB-090819-12; 2 more
- tfap2e: (morphology) AB/TL + MO2-tfap2e ZDB-PUB-250109-32; (morphology) AB/TL + MO3-tfap2e ZDB-PUB-250109-32
- thap11: (immature) WT + MO1-thap11 ZDB-PUB-170428-1
- tinagl1: (mislocalised) TU + MO2-tinagl1 + MO3-tinagl1 ZDB-PUB-160601-3; (posterior orientation) TU + MO2-tinagl1 + MO3-tinagl1 ZDB-PUB-160601-3; (posterior orientation) TU + MO2-tinagl1 ZDB-PUB-160601-3; 2 more
- tmem165: (increased angle to ceratohyal cartilage) WT + MO2-tmem165 ZDB-PUB-150123-8; (position) WT + MO2-tmem165 ZDB-PUB-150123-8; (cell decreased amount) WT + MO2-tmem165 ZDB-PUB-150123-8
- tnnt2a: (orientation ceratohyal cartilage) WT + MO1-tnnt2a ZDB-PUB-080512-6
- tp73: (displaced) WT + MO1-tp73 ZDB-PUB-050105-1
- trrap: (increased angle to ceratohyal cartilage) trrap<uy45/uy45> ZDB-PUB-211224-4; (decreased length) trrap<uy45/uy45> ZDB-PUB-211224-4
- tshz2 (teashirt zinc finger homeobox 2): (flattened) WT + MO1-tshz2 ZDB-PUB-130416-20; (inverted) WT + MO1-tshz2 ZDB-PUB-130416-20; (inverted) WT + MO2-tshz2 ZDB-PUB-130416-20; 1 more
- tsr2: (bent) tsr2<hi1116aTg/hi1116aTg> ZDB-PUB-020521-9
- uba2: (morphology) uba2<nni101/nni101> (AB/TL) ZDB-PUB-210528-4
- unc45a (unc-45 myosin chaperone A): (orientation ceratohyal cartilage) unc45a<tr12/tr12>; la116Tg; sd2Tg ZDB-PUB-080512-6; (orientation ceratohyal cartilage) unc45a<tr12/tr12> ZDB-PUB-080512-6
- unc45b: (orientation ceratohyal cartilage) unc45b<sb60/sb60> ZDB-PUB-121130-10; (mislocalised ventrally) AB + MO1-unc45b ZDB-PUB-061229-29; (structure) AB + MO1-unc45b ZDB-PUB-061229-29
- unm_ta42: (mislocalised dorsally) unm_ta42<ta42/ta42> ZDB-PUB-970210-29
- unm_tc4: (kinked) unm_tc4<tc4/tc4> ZDB-PUB-970210-30
- unm_tft12: (morphology) unm_tft12<tft12/tft12> (AB) ZDB-PUB-110119-23
- unm_th9: (mislocalised dorsally) unm_th9<th9/th9> ZDB-PUB-970210-29
- unm_tl17a: (kinked) unm_tl17a<tl17a/tl17a> ZDB-PUB-970210-29
- unm_tm46b: (inverted) unm_tm46b<tm46b/tm46b> ZDB-PUB-970210-29
- unm_tn20c: (mislocalised dorsally) unm_tn20c<tn20c/tn20c> ZDB-PUB-970210-29
- unm_to259b: (chondrocyte disorganized) unm_to259b<to259b/to259b> ZDB-PUB-970210-30; (chondrocyte decreased size) unm_to259b<to259b/to259b> ZDB-PUB-970210-30
- unm_to273c: (inverted) unm_to273c<to273c/to273c> ZDB-PUB-970210-29
- unm_tp230: (inverted) unm_tp230<tp230/tp230> ZDB-PUB-970210-29
- unm_tp46: (kinked) unm_tp46<tp46/tp46> ZDB-PUB-970210-29
- unm_tq221a: (mislocalised ventrally) unm_tq221a<tq221a/tq221a> ZDB-PUB-970210-30
- unm_tw4: (mislocalised dorsally) unm_tw4<tw4/tw4> ZDB-PUB-970210-29
- unm_ty17b: (kinked) unm_ty17b<ty17b/ty17b> ZDB-PUB-970210-29
- unm_ty5: (kinked) unm_ty5<ty5/ty5> ZDB-PUB-970210-29
- usb1: (displaced) AB + MO4-usb1 ZDB-PUB-151103-3; (displaced) AB + MO3-usb1 ZDB-PUB-151103-3; (kinked) AB + MO3-usb1 ZDB-PUB-151103-3; 1 more
- uxs1 (UDP-glucuronate decarboxylase 1): (aplastic) uxs1<w60/w60> ZDB-PUB-110914-16; (decreased length) uxs1<hi954Tg/hi954Tg>; y1Tg ZDB-PUB-120809-5; (aplastic) uxs1<w60/w60> ZDB-PUB-100317-28
- vangl2: (deformed) vangl2<m209/m209> ZDB-PUB-151016-16
- vdra: (decreased length) vdr<tft100/tft100> (AB) ZDB-PUB-110119-23
- vgll2a: (hypoplastic) WT + MO2-vgll2a ZDB-PUB-110713-55
- vgll4l: (inverted) WT + MO1-vgll4l ZDB-PUB-130416-20; (inverted) WT + MO2-vgll4l ZDB-PUB-130416-20
- vwa1: (increased angle to ceratohyal cartilage) TU + CRISPR4-vwa1 ZDB-PUB-230429-51; (increased angle to ceratohyal cartilage) vwa1<pkm101/pkm101> (TU) ZDB-PUB-230429-51; (increased angle to ceratohyal cartilage) WT + MO1-vwa1 + MO4-tp53 ZDB-PUB-201006-3
- wdr11: (mislocalised) AB/TL + MO2-wdr11 ZDB-PUB-171222-2; (mislocalised) AB/TL + MO1-wdr11 ZDB-PUB-171222-2
- wls: (decreased size) AB + MO1-wls ZDB-PUB-150503-1; (dislocated) AB + MO1-wls ZDB-PUB-150503-1
- wnt11f2: (deformed) wnt11f2<tz216/tz216> ZDB-PUB-151016-16
- wnt5b: (increased thickness) wnt5b<te1c/te1c> ZDB-PUB-970210-30; (increased thickness) wnt5b<tc271b/tc271b> ZDB-PUB-970210-30; (decreased size) wnt5b<te1c/te1c> ZDB-PUB-970210-30; 11 more
- wnt9b: (inverted) AB + MO2-wnt9b ZDB-PUB-151112-9
- xylt1: (decreased size) xylt1<b1128/b1128> (AB) ZDB-PUB-110914-16; (morphology) xylt1<b1128/b1128> (AB) ZDB-PUB-110914-16; (hypoplastic) xylt1<b1128/b1128> (AB) ZDB-PUB-110914-16
- yap1: (mislocalised posteriorly) AB + MO2-yap1 ZDB-PUB-090429-7
- znf143b: (deformed) AB/TL + MO3-znf143b ZDB-PUB-240415-8
- znf385c: (decreased size) WT + MO1-znf385c ZDB-PUB-150201-4; (decreased size) ba2Tg + MO1-znf385c ZDB-PUB-150201-4
- zyg11: (flattened) WT + MO1-zyg11 ZDB-PUB-200802-7; (angle palatoquadrate cartilage) WT + MO1-zyg11 ZDB-PUB-200802-7; (distance Meckel's cartilage) WT + MO1-zyg11 ZDB-PUB-200802-7
